# GOMF_QUINONE_BINDING

Organism: Mus musculus
Source: MSigDB 2026.2.Mm, GO molecular function

quinone binding

Members (17):
Aoc1 Aoc1l1 Aoc1l2 Aoc1l3 Aoc2 Aoc3 Cbr4 Coq10a Coq10b Dhodh Etfdh Hsd17b8 mt-Nd4 Ndufs2 Ndufs7 Sdhb Sdhd

Exact source: GO:0048038
